Organism: Homo sapiens
Source: Harmonizome dataset GDSC Cell Line Gene Expression Profiles
Set type: cell line
Association: gene-cell line associations by differential expression of gene across cell lines
Measurement: gene expression by microarray

High expression (164):
SIX5, SLC7A2, SLC30A1, PKP4, NUS1P3, AMFR, ZSCAN31, VPS26A, ASRGL1, CUL3, ZNF83, PSEN1, IPO8, ZNF606, RTN3, NUMB, CRYBA4, PECR, CSNK1G3, OSBPL11, HKDC1, USP25, AGPS, PNMA1, CCNA1,
SLC22A2, ESR1, DNM1L, EEF1E1, FOXD1, ISCA1, IL1A, RBBP8, PTTG1IP, TRPC6, RWDD3, NAA35, RNF146, PTPN4, SH3BGR, ADH5, HLCS, NHERF2, ZNF460, ZNF350, ATP8B3, MRPS15, THAP1, KAT5, MFAP3L,
UBAP1, SLC39A8, GFPT1, BRWD1, CHMP5, MAN1A2, CDYL, ORC4, ARHGEF12, MSR1, ETF1, F11, CALB1, PPP2CB, ASF1A, UBE2D2, COL4A3, DNAJC10, PNMT, XPOT, ZNF415, ZNF480, MXD1, MAP1LC3B, CCPG1,
PFDN1, MAP3K2, CPD, GRID2, EPB41L5, WDFY3, HUNK, PSAT1, CLGN, EIF5A2, CERT1, YARS2, WNT7A, GFRA4, HACD2, SEC62, BSG, SLC39A9, SOX17, PGPEP1, PSMD10, SPRY4, FBXO3, ATXN8OS, FBXL5,
PGD, DEFB1, RAB21, ZNF468, STAM2, B4GALT4, PANK3, PSMD6, FGF18, TMEM47, RHOT1, TBC1D9, LOC400655, AP1G1, COMMD10, SLC25A51, TRAF6, SCYL2, RAPGEF3, CGRRF1, IL1R2, TMOD1, SHOC2, CAV3, ZNF614,
KIAA0232, HIPK3, METTL4, HNRNPUL2, TALDO1, UXS1, LHCGR, TAF13, GSR, MID2, BPIFA1, RWDD2A, ZNF471, KCNK7, SAR1B, IDO1, CHMP1B, FOXO1, MANEA, SNTB1, RBBP9, ERBB2, GADD45A, SLC9D1, TMEM184C,
TAB2, RPRD1A, ANXA7, COPS2, ADAM10, DNAJC7, DNAJC15, GOLGA7, STARD3, WARS1, RBP4, TOM1L1, VTI1B, EPB41L2

Low expression (465):
ARHGAP19, UQCRH, LRRFIP2, UBE2G1, TTI1, GCAT, SS18L2, CENPM, LRRC41, ALDH4A1, CLSPN, CCNF, CDCA8, MMP14, NUDCD3, WRAP53, KIAA1217, SMARCC1, NDUFB8, PILRA, ESPL1, TK1, EIF3B, NSUN5P2, SFTPC,
SKP2, FASTKD4, KRT24, SYNPO2L, ACAA2, NSUN5P1, HILPDA, RPA3, PYHIN1, CYP17A1, GGTLC1, KIFC1, MCM7, F5, SUV39H1, MEF2B, ACSL5, CPSF4, CHUK, DGCR5, PRIM1, DBF4, DVL2, NUDT1, GCDH,
CFTR, GBF1, FRS3, MYL10, DDX56, GNB1L, MYO19, SLCO5A1, PRR11, DSCC1, REN, TSR1, SPATA1, HTRA2, NDUFA9, MTHFD1, ASF1B, XRCC2, MTRF1L, IRF4, MRM2, H1-6, DNAH17, SND1-IT1, ATL2,
LRTOMT, PRICKLE3, CENPF, KIF15, PCYOX1L, MYO1F, ELOA2, CELSR3, NEK2, LOC155060, CDCA3, OPCML, MCAM, PRKACA, APOBEC2, MCM6, AURKA, KCNV2, HELLS, CD83, RPL14, SRM, TROAP, KNTC1, MYB,
USP4, TRIP13, SLC52A2, RUSC1, MLH1, CHCHD2, PPIA, NCAPH, UBE2O, RABGGTB, GINS2, POFUT1, SRA1, WBP11, PI4K2A, LRRC14, QARS, GPATCH4, ITFG2, PRKRIP1, PCK1, KIF11, PRPF8, PPRC1, LRCH4,
SRRT, PTTG1, BLM, TNFRSF4, FANCG, TWNK, TMED3, CCKAR, DHTKD1, CXXC4, F7, LIME1, DPYS, POLQ, DDB2, REC8, ARHGEF26, POP7, HNRNPUL1, GNG4, GSK3A, DYSF, DHX30, UCN, SSX1,
HECTD3, CCKBR, UBE2C, CLASRP, GPR19, TREX1, PCLAF, CHRNE, TBXA2R, ARRB2, CENPE, LIG1, NACA2, DOK1, FDXR, MRE11, CALHM2, OPRL1, PIPOX, OASL, PHTF2, SPC25, CIT, TUT1, PEG10,
SYNPO2, C1QBP, MCM3, SULT1A3, PFAS, RPL5, ATF7IP, VARS1, APOC1, GTPBP6, TRPM3, RGS2, POLM, EBP, MTRF1, CEP55, EXOSC5, CRCP, HOXC6, APOC4, PSKH1, ZFHX4, EDNRB, KIF20A, ALK,
CAPN15, E2F1, PKMYT1, DIP2A, HAUS6, POLD1, DSCAM, CHAF1B, RECQL4, CDC25C, OR1F2P, RRM2, KAT7, ATP6V1F, SNRPA1, NT5DC2, B4GALT3, IPO9, ZNF205, CLDN9, KIF22, RPS21, RPA1, KIF20B, SRF,
PRB4, HSD3B2, SNHG3, SCAP, CD40LG, LOC390998, KLK8, APOBEC3C, SUOX, SMPD1, CTNNBL1, SLC1A6, SLC9A3, MOSPD3, FIS1, CYP27B1, OLFML2B, CDK2, ADH1B, CRISP3, DTL, DLX6, CA11, CDKL5, POLD2,
RAD51AP1, DPP6, PLEKHG6, DDX39A, PHF20L1, NOP56, BZW2, ECM1, PHB2, PPP6R1, PRKCSH, TYMS, PEX5, CHD1L, RPS8, CLUH, DDX18, TPSD1, AFF2, FLJ21369, DCLRE1B, TMEM97, CCT6A, NRGN, EIPR1,
BRD9, IMPDH2, FBXO41, TNPO3, PRG1, CACNG1, DCSTAMP, POLR2H, STRN4, BUB1B, NTRK3, CFHR5, WDR77, RPL15, GTSE1, H2AC13, URGCP, LTC4S, ACAD10, CHEK2, MRM3, COLGALT2, PDE4C, NTHL1, MAPK12,
POM121, BIN2, ALB, CPSF1, DDX41, CENPN, FLT3LG, FCGR2A, DPH2, BIRC5, IPO13, ZNHIT1, PRKY, MTERF1, KIF1C, STRA6, EIF2AK1, ING3, KRT6B, ITGA10, SLC2A11, ALG3, RIN1, TAF5, DEF6,
ATP6V0E2, NOLC1, ATP5MF, NBEAL2, CACNB4, DAXX, LMNB2, CDH15, SNRNP70, CLDN17, H3C2, JPH3, WNT10B, YWHAE, THAP7, CRHR2, SLC26A6, PNKP, TRAT1, ACAA1, APOF, HOXC11, CEP85, UBAP2L, TPX2,
DBH, SLCO2B1, VAMP2, ACKR5, MAP3K11, SLC22A8, TMCC2, GINS3, PGF, RECQL, NUFIP1, ING4, AP1S1, UTS2, SV2A, ANGEL1, PLCD1, H1-10, TARBP2, SLC5A6, ADPGK, CCNB2, HMMR, ORC6, SLC7A8,
NPRL2, SPRR3, CNNM1, NCAPD3, RNF5, SF3B4, NSUN5, POLL, TENT2, DAZAP1, WIPI2, KCNJ13, FANCA, NCAPG, KCNC4, TOPBP1, NKTR, RPL37A, DLG2, FANCI, FOXM1, NOC4L, ELAC2, PRPF4, CC2D1A,
CCNB1IP1, USP5, CHAF1A, MC2R, NPC1L1, ART1, C1GALT1, GYPC, TBX2, RND2, TP53I11, SMC2, TRIM62, HAUS5, POLR1B, FLT4, SF3A2, CHEK1, CCDC15, PLAGL2, EFNB3, GSTCD, BUB1, RPS6KA5, CRTAM,
NT5C, TENT5C, MNT, SLITRK5, FOLR2, TELO2, GDAP1L1, DNMT1, FPR1, STIL, CEBPE, PPEF1, RNASEH2A, KRT8P12, NCAPD2, KSR1, MAD2L1, ZWINT, NAT9, IFT27, MYOC, ADGRE2, WDR6, TOE1, MCM10,
COL13A1, DNAJC2, LOC644450, PAGE4, ERN2, DEPDC1, BARD1, IHH, H3C7, FGF16, CD6, GPR35, ORC5, NCR2, DUSP21

Gene list: SK-OV-3
